Organism: Xenopus tropicalis
Source: Gene Ontology annotations
Aspect: biological process
Evidence codes: IBA biological aspect of ancestor

Genes annotated directly: involved in, IBA (6):
- cacng2 (calcium channel, voltage-dependent, gamma subunit 2)
- cacng4 (calcium channel, voltage-dependent, gamma subunit 4)
- cacng8 (calcium channel, voltage-dependent, gamma subunit 8)
- cacng3 (calcium channel, voltage-dependent, gamma subunit 3)
- cacng5 (calcium channel, voltage-dependent, gamma subunit 5)
- cacng7 (calcium channel, voltage-dependent, gamma subunit 7)

GO term: positive regulation of synaptic transmission, glutamatergic
Any process that activates, maintains or increases the frequency, rate or extent of glutamatergic synaptic transmission, the process of communication from a neuron to another neuron across a synapse using the neurotransmitter glutamate.
Identifier: GO:0051968
Synonyms: up regulation of synaptic transmission, glutamatergic; up-regulation of synaptic transmission, glutamatergic; upregulation of synaptic transmission, glutamatergic
Parent terms: is a positive regulation of synaptic transmission; is a regulation of synaptic transmission, glutamatergic
Regulates: positively regulates synaptic transmission, glutamatergic
